forebrain neuron differentiation
Gallus gallus, Gene Ontology annotations

The process in which a relatively unspecialized cell acquires specialized features of a neuron that will reside in the forebrain.

Identifier: GO:0021879
Parent terms: is a central nervous system neuron differentiation; part of forebrain generation of neurons
Child terms with annotated genes: striatal medium spiny neuron differentiation (1); forebrain neuron fate commitment (1); forebrain neuron development (7); cerebral cortex neuron differentiation (9)
Aspect: biological process
Evidence codes: IEA electronic annotation

Genes annotated directly (1):
- CSF1R (colony stimulating factor 1 receptor): involved in, IEA

Further genes annotated to more specific terms (18):
TBR1, NRP2, EURL, BLOC1S2, UQCRQ, EOMES, CHD5, INHBA, LHX8, OPHN1, RAPGEF2, ZMIZ1, TOX, LHX6, SIN3A, ASCL1, SEMA3E, C21orf91
